Organism: Caenorhabditis elegans
Source: WormBase anatomy annotations

Genes expressed here (6):
- ceh-13 (Homeobox protein ceh-13): WBPaper00002941; WBPaper00003508
- egl-18 (Putative transcription factor egl-18): WBPaper00004833
- elt-6 (Transcription factor elt-6): WBPaper00004833
- hcp-3 (Histone H3-like centromeric protein hcp-3): uncertain, WBPaper00005281
- nhr-2 (Nuclear hormone receptor family member nhr-2): WBPaper00040986 | uncertain, WBPaper00002779
- ten-1 (EGF-like domain-containing protein;Teneurin-1;Tox-GHH domain-containing protein): WBPaper00025239

Genes expressed here: WBPaper00040986 (14):
- lsy-27 (Zinc finger protein lsy-27)
- hsp-3 (Heat shock 70 kDa protein C)
- aptf-4 (Transcription factor aptf-4)
- sea-1 (T-box transcription factor 18)
- ref-1 (Regulator of fusion ref-1)
- hlh-26 (Helix-loop-helix protein 26)
- hmg-11 (HMG)
- his-72 (Histone H3.3 type 2)
- pes-1 (Forkhead box protein pes-1)
- B0310.2 (C2H2-type domain-containing protein;Putative zinc finger protein B0310.2)
- hnd-1 (Hand transcription factor 1)
- sdz-28 (BTB domain-containing protein)
- tbx-11 (Putative T-box protein 11)
- F38C2.7 (C3H1-type domain-containing protein)

Structure: ABprapa
embryonic cell
Identifier: WBbt:0006367
Parent terms: is a embryonic cell
